Organism: Escherichia coli K-12 MG1655
Source: iModulonDB, dataset precise815
Method: independent component analysis of an RNA expression compendium
Expression variance explained: 0.19%

Member genes:
- ygfF (b2902): putative NAD(P)-binding oxidoreductase with NAD(P)-binding Rossmann-fold domain [Lipid transport and metabolism]
- gcvP (b2903): glycine decarboxylase [Amino acid transport and metabolism]
- gcvH (b2904): glycine cleavage system H protein [Amino acid transport and metabolism]
- gcvT (b2905): aminomethyltransferase [Amino acid transport and metabolism]
- livJ (b3460): branched chain amino acid/phenylalanine ABC transporter periplasmic binding protein [Amino acid transport and metabolism]

iModulon: GcvA iModulon
Regulator: GcvA
Category: Amino Acid Metabolism
Overlap with the known regulon: precision 60%, recall 75%
